Organism: Homo sapiens
Source: Harmonizome
Disease-gene interactions from manually curated literature

ASPERGER SYNDROME, X-LINKED, SUSCEPTIBILITY TO, 2: NLGN4X
Pituitary Hormone Deficiency, Combined, 1: POU1F1
Prostatic Neoplasms, Castration-Resistant: AKR1C3
Spondyloepiphyseal Dysplasia Tarda, X-Linked: TRAPPC2
Cone-Rod Dystrophy 5: GUCY2D, PITPNM3
  A retinal degeneration that is an inherited progressive disease that causes deterioration of the cone and rod photoreceptor cells and often results in blindness. (Human Disease Ontology, DOID_0050572)
Turcot syndrome: APC, PMS2, MLH1, MSH2, MSH6
Diabetes Mellitus, Insulin-Dependent, 6: IDDM6
Epidermolysis Bullosa Simplex: ITGB4, KRT5, KRT14
Optic atrophy polyneuropathy deafness: PRPS1
Macular dystrophy, atypical vitelliform: VMD1
Butyrylcholinesterase deficiency: BCHE
HYPERTROPHIC OSTEOARTHROPATHY, PRIMARY, AUTOSOMAL RECESSIVE, 1: HPGD
Alzheimer Disease 9: ABCA7
Neurodegeneration Due To Cerebral Folate Transport Deficiency: FOLR1
Elliptocytosis, Hereditary: SLC4A1, SPTB
Aortic Aneurysm: SKI, SMAD3, MMP9, TGFBR2, AGT, VWF
  An aortic disease that is characterized by an enlargement (dilation) of the aorta to greater than 1.5 times normal size. (Human Disease Ontology, DOID_3627)
Hand foot uterus syndrome: HOXA13
  Hand-foot-genital syndrome (HFGS) is a very rare multiple congenital abnormality syndrome characterized by distal limb malformations and urogenital defects. (Orphanet Rare Disease Ontology, Orphanet_2438)
Senior-Loken Syndrome 5: IQCB1
Renal hepatic pancreatic dysplasia Dandy Walker cyst: NPHP3
Parietal Foramina With Cleidocranial Dysplasia: MSX2
Situs Inversus: ACVR2B, ANKS6
  OMIM mapping confirmed by DO. [LS]. (Human Disease Ontology, DOID_758)
Cataract, Cortical, Juvenile-Onset: BFSP1
PROTOPORPHYRIA, ERYTHROPOIETIC, X-LINKED: ALAS2
Prader-Willi Syndrome: MAGEL2, SNRPN, NDN
  OMIM mapping confirmed by DO. [SN]. (Human Disease Ontology, DOID_11983)
Blood Loss, Surgical: SERPINB6
Glaucoma 3, Primary Congenital, D: LTBP2
Spinocerebellar Ataxia, Autosomal Recessive 2: PMPCA
Deafness, Autosomal Recessive 49: MARVELD2
Peripheral Arterial Occlusive Disease 1: PAOD1
MYOCLONIC EPILEPSY, FAMILIAL INFANTILE: TBC1D24

Collection: CTD Gene-Disease Associations
